# Abnormal vertebral segmentation and fusion

Organism: Homo sapiens
Source: DisGeNET, all sources
Class: Anatomical Abnormality

Score 0.1 to 0.3 (11):
- CHN1 (chimerin 1)
- FGD1 (FYVE, RhoGEF and PH domain containing 1)
- FLNA (filamin A)
- MEOX1 (mesenchyme homeobox 1)
- GDF3 (growth differentiation factor 3)
- MAFB (MAF bZIP transcription factor B)
- FUZ (fuzzy planar cell polarity protein)
- VANGL1 (VANGL planar cell polarity protein 1)
- COL25A1 (collagen type XXV alpha 1 chain)
- BMPER (BMP binding endothelial regulator)
- GDF6 (growth differentiation factor 6)

UMLS: C4025167
